Organism: Mus musculus (genes given as human orthologs)
Source: Harmonizome dataset MPO Gene-Phenotype Associations
Set type: phenotype
Association: gene-phenotype associations from phenotyping studies of knockout mice
Measurement: association by various assays depending on phenotype

Genes (14):
LEP, PAX2, INS, CADM1, SCG5, ATF4, SLC8A1, AGPAT2, SPOP, LIPE, LEPR, HPRT1, INSR, MIR184

Gene list: increased pancreatic beta cell mass
greater total physical bulk or volume of a pancreatic beta cell compared to the normal state (Mammalian Phenotype Ontology, MP_0009113)
Link: http://www.informatics.jax.org/searches/Phat.cgi?id=MP:0009113
